Set: Voriconazole
Species: Homo sapiens
Database: Harmonizome dataset HMDB Metabolites of Enzymes
Description: A triazole-based antifungal agent used for the treatment of esophageal candidiasis, invasive pulmonary aspergillosis, and serious fungal infections caused by Scedosporium apiospermum and Fusarium spp. It is an inhibitor of cytochrome P450 2C9 (CYP2C9) and CYP3A4. (Chemical Entities of Biological Interest Ontology, CHEBI_10023)
Link: http://www.hmdb.ca/metabolites/HMDB14720
Set type: metabolite
Association: protein-metabolite associations by manual literature curation
Measurement: association by literature curation

Genes (8):
CYP2C19 CYP2C9 CYP3A4 CYP3A5 CYP3A7 FMO1 FMO3 PTGS1
